ZBTB39 (zinc finger and BTB domain containing 39)
Homo sapiens, ChEA3 tissue library, muscle

Content: genes co-expressed with the factor in samples of this tissue

Co-expressed genes (299):
PRDM12, MAGEB1, TOP3A, NTN5, FIGN, TLX3, DMRTA2, CYP27B1, IGLJ2, BPIFB4, CBX5, RP4-668E10.2, CCDC154, IGF2BP1, ZNF861P, CBX2, BPIFB3, RP11-342M3.2, LRRC10B, RP11-2G1.2, TRBV20-1, TRAJ49, GNAS, MAGEC1, TJP1,
PLAGL2, SENP1, MYCN, FGD6, ARHGAP42, ZNF608, HIC2, DRGX, SHMT2, PCDH7, STRBP, DIP2B, JAKMIP2, PTPRD, GRIP1, SMARCC1, TRIM24, SOHLH1, VENTXP5, CTDSP2, RP11-692C24.3, OR5BH1P, TET1, KCNH7, CBL,
NETO1, RP11-98H4.1, LA16C-349E11.1, CNOT1, CTC-260E6.7, SALL1, KDM1A, FAM169A, REST, AFF2, CKAP5, PKP2, TRIM71, CHD7, TCERG1, ACVR2B, PROSER1, NSUN7, PRICKLE1, CXXC4, WNK3, RP11-98H4.4, ARID3B, NUDT4, GID8,
KIAA1958, POTEF, ARID1A, UCN3, IGF2BP3, DPP3P2, MEX3A, SKP2, MSH2, RP11-549A6.1, CTTNBP2, ZMYM3, MARS1, SINHCAF, RP11-320N7.1, SPOCK3, DNAJC6, SETD5, ASXL3, ISL1, SALL2, ARID2, MAML3, ACVR1B, PHC1P1,
ADNP, CDK4, SPIN4, COX6CP13, CCNJ, MYOCD, KIF21A, PRTG, DCX, SGPL1, PVALEF, DAB1, TANC2, DENND5B, LIX1, PHF21B, GAPDHP49, SPSB4, VANGL2, MSH6, ELAPOR2, ZBED4, DSP, RP11-655G22.2, ZNF134,
NAV2, CCDC141, SMC3, ZBTB34, RALYL, SAP130, NASP, RBFOX2, ETV1, MLLT10, MROH3P, AFDN, TBX20, KDM6A, ZNF711, USP51, PLEKHA8, ERC2, ERBB4, HDAC1P2, BCL9, CENPF, VWDE, SLC38A1, AC021876.4,
RAI1, TOPBP1, AC243790.1, SART3, SIN3A, QSER1, OCLM, GPR19, CSE1L, RAB3IP, C1orf94, CCNT1, PRPSAP2, LSM14A, NSD2, SEC61A2, SLC39A10, RP11-777F6.3, G3BP2, SCAF4, LIN28B, ZBTB5, ZKSCAN8, ANP32A, NLK,
POGK, ATXN7L3B, TCF20, ZNF318, MKI67, HIGD1AP6, FAT3, CTPS2, TDRP, HTR1B, PANK3, RP11-551L14.7, RNF38, KDM5B, PUM1, FRMD4B, GSK3B, PHB1P2, RP11-214K3.5, ABI2, EPB41L3, LIN7A, CCNJL, PBX3, CDK8,
ARHGAP19, NONO, SGPP2, CADPS, MARK1, BUB1, CPSF6, HCN4, OLIG2, BMP2, MSX2, ZNF286A, CACNB2, NCOA6, SETP12, TGIF2, MACROH2A1, RUNX1T1, USP22, RP11-556G22.1, RSF1, AC080125.1, SUPT20H, TRIM33, OR13K1P,
TOP2B, N4BP2, PADI3, DCAF7, FBN2, SMARCA5, TBX5, PLEKHG4B, SCML2, LEF1, POU4F1, RYR2, KIF26A, RP11-351E7.2, DNMT3B, MID1, PHC1, KCNIP4, DRC2, RP11-93M12.1, CSNK2A2, REPS1, PRRC2C, ARL5B, ZNRF3,
CAND1, DLG3, DSG2, E2F5, ZNF280B, SRSF12, LDHB, RP11-415I12.2, ALK, CELA2B, TRAJ35, ZMAT4, TGFB2, BAZ2A, RP11-576C12.1, DSC2, PDK1, PCDHA3, GTF3C4, TICRR, RP11-300D11.3, ECM1P2, NOL4L, KDM3B, KDM2B,
CDH2, HNRNPD, GTF3AP2, ITSN1, MACROH2A2, HMGA2, CHD4, AC010980.2, MAPK1IP1L, EPHA7, ZC4H2, PPP1R13B, NINL, XPO5, RP11-573M3.3, FAM117B, PHF21A, IPO9, TROAP, ADNP2, SNRNP200, CHD8, BNIP3P39, RP11-262H14.5
